HIVEP3 (HIVEP zinc finger 3)
Homo sapiens, DoRothEA, low-confidence levels D and E

Confidence scale: A (highest, curated) to E (lowest, predicted from motifs or co-expression)

Confidence E, positive mode of regulation (192):
ABCC1, ABCF1, AEN, AK2, ALG8, APOL1, ARAP2, ASCC2, B4GALT5, BAIAP2, BATF3, BRD4, BYSL, CA13, CCDC137, CCDC200, CCL2, CD40, CD44, CDC7, CDH3, CDK16, CEACAM1, CILP2, CLEC16A,
CLN6, CLPB, CLSTN3, CSF1, CXADR, CYTH3, DAB2IP, DDR1, DENND2D, DHX37, DSTN, DTX3L, EFNA5, ELK3, ELOVL6, EMC1, EPHB2, ERCC1, EVL, FAM110A, FJX1, FMNL3, FRMD8, FRMPD3, GABRE,
GALE, GALNT14, GATAD2A, GGN, GNA15, GNL3, GOSR2, GPD2, HEATR1, HIVEP1, HIVEP2, HM13, HOOK2, HPS5, IFI16, IFNAR2, IGSF9, IL15RA, IL18BP, IL1R1, IL1RAP, IL2RB, IL36R, INO80, KAZN,
KLHL25, LARP4, LDLRAD3, LGALS8, LIMK2, LMNB1, LMNB2, LPCAT3, LTB4R, LTV1, LYPD5, LZTS1, MAP2K3, MARCHF3, MARCKS, MARS1, METTL1, MFSD2A, MYBBP1A, MYCN, MYT1L, NAT10, NECTIN1, NFKB1, NFKBIE,
NKD2, NKX3-1, NOC2L, NOP2, NUCLEOLIN, NUP188, OLAH, P2RY6, PARP9, PDCD11, PDE4B, PDXK, PDZD2, PFAS, PGS1, PHYH, PIEZO1, PISD, PLXNA1, POLR1G, POLR3D, PPARD, PPRC1, PRMT2IP, PRRC2A,
PTBP1, PTPRE, PTPRF, PUS1, PVR, PYGL, QSOX2, R3HDM4, RAI1, RASA3, RCC2, RELB, RHBDF2, RRP12, RUNX1, SACK1G, SBK1, SBNO2, SCAMP4, SDK2, SEC61A1, SEMA4B, SEMA7A, SEPTIN8, SF3B3,
SHB, SHISA5, SIPA1L3, SIRPA, SLC16A7, SLC25A22, SLC2A6, SLC39A1, SLC7A1, SLCO3A1, SMARCA4, SP110, SRPRB, SSH1, ST3GAL1, STAT1, STEAP3, SURF4, SYF2, TCAF2, TEAD4, TET3, TLCD3A, TMEM176A, TMEM229B,
TMTC2, TNFRSF1A, TNFSF14, TRAF3, TRIM14, TYMP, UHRF1, URB1, VPS37C, WARS1, WDR4, WDR45B, WWC1, ZBED4, ZC3HAV1, ZNF385A, ZSWIM4
